GO term: meiotic spindle assembly
Species: Candida dubliniensis CD36
Database: Gene Ontology annotations
Description: The aggregation, arrangement and bonding together of a set of components to form the spindle that contributes to the process of meiosis.
Identifier: GO:0090306
Synonyms: spindle assembly involved in meiosis
Parent terms: is a meiotic spindle organization; is a spindle assembly; part of meiotic chromosome segregation
Child terms with annotated genes: meiotic spindle formation (spindle phase two) (1)
Aspect: biological process
Evidence codes: IEA electronic annotation

Genes annotated directly (1):
- KAR3 (Kar3p): acts upstream of or within, IEA
